Organism: Bos taurus
Source: Gene Ontology annotations
Aspect: molecular function
Evidence codes: IBA biological aspect of ancestor; IEA electronic annotation; ISS sequence or structural similarity

Genes annotated directly (2):
- HMGCS1: enables, IEA
- HMGCS2: enables, IEA; ISS; IBA

GO term: hydroxymethylglutaryl-CoA synthase activity
Catalysis of the reaction: acetoacetyl-CoA + acetyl-CoA + H2O = (S)-3-hydroxy-3-methylglutaryl-CoA + CoA + H+.
Identifier: GO:0004421
Parent terms: is a acyltransferase activity, acyl groups converted into alkyl on transfer
